Chromosome 15
Rattus norvegicus, miEAA, miRBase Chromosomes precursor

microRNAs (16):
rno-mir-1297, rno-mir-19b-1, rno-mir-3546, rno-mir-598-1, rno-mir-759, rno-mir-208b, rno-mir-208a, rno-mir-19a, rno-mir-320, rno-mir-92a-1, rno-mir-17-1, rno-mir-124-1, rno-mir-20a, rno-mir-6320, rno-mir-598-2, rno-mir-18a
